STAT6 (signal transducer and activator of transcription 6)
Homo sapiens, ChEA3 tissue library, prostate

Content: genes co-expressed with the factor in samples of this tissue

Co-expressed genes (300):
SLC12A4, PML, ZBTB4, CALCOCO1, IL4R, TEAD3, SNX33, KANK1, LCAT, WNT5B, DENND2B, SYMPK, RBPMS, NLRP1, PRKD2, TAGLN, KSR1, GSN, C1S, FBLN1, POU6F1, DTX3, CTDSP2, COL27A1, PARP6,
TEP1, ZFP36L1, SVIL, THSD4, SIK3, MVP, ACTA2, ARHGEF17, MEIS3, DMPK, TNS2, FCGRT, CRTC3, CYTH1, FGFR1, CSRP1, ACCS, PARVA, IRAG1, IGFBP4, C1R, MAN2C1, COL4A2, EZH1, EBF4,
LENG8, ZSCAN18, CRY2, SGSM2, FOS, A2M, TMEM63A, TPCN1, ADGRA2, RIN3, TIMP3, EVA1C, NECTIN2, SEMA4C, EPAS1, TFCP2, LRP1, ARHGEF40, PACS1, TGFB1I1, SYNPO, ACTG2, MYO15B, GAS6, ITGA7,
PLEKHO2, SORBS3, TNS1, PPP1R13B, NXF1, SPEG, ADAM33, PHYHD1, BOC, SERPING1, SMTN, MYH11, CNN1, GABBR1, PLEKHG2, SLC27A1, NUCB1, WFDC1, ATG16L2, FAIM2, VANGL2, SHC2, KCTD10, HDAC7, ALDH1A2,
DMWD, HLA-E, MYO1F, TRAPPC12, SNRNP70, MMP2, MBD6, ARHGEF1, TRANK1, JUN, NLRC5, ZNF423, MSRB3, ZNF516, AOC3, FCHSD1, TRIM56, CX3CL1, MCAM, FBLN5, ADCY5, RGS12, TPM2, PHLDB1, RASL12,
FNBP1, LIMS2, TTLL3, ACACB, ITIH5, FRMD4A, FES, ELN, CACNA1C, SLC8B1, CD74, PYGM, SEC31B, FAM193B, PLIN4, PHF1, COL18A1, HDAC5, PRDM11, SOX13, NFATC4, MXRA7, PPP1R12C, CUX2, SH3PXD2A,
ZNF655, ADCY4, FGFR2, ARMCX2, HIC1, PLEKHM1P1, NEIL1, DUSP1, FOSL2, KCNMB1, SHFL, PAMR1, EYA2, BCAM, A4GALT, CBX7, EFEMP2, CLIP3, TSPAN18, PDLIM7, GTF2IRD2B, MEF2D, TNFSF12, DENND3, MYLK,
PPP1R12B, DUOX1, DACT1, FHL2, CACNA1H, AKNA, PALM, TIMP2, ATF6B, CHKB, SPTBN1, VAMP1, ARHGEF7, STAT5A, INSR, NXPH3, MATN2, BTN3A1, ZFP36L2, PER1, FMNL3, PALLD, MFGE8, SH2B1, PLPP3,
SDK2, STAT5B, JUNB, COL4A1, MAPK8IP3, PDGFRB, TRIM8, ASB2, IRF9, SMG9, SFRP1, COL16A1, FBXO32, ANGPTL2, NPIPB5, AHNAK, KDM5D, TPM1, NID1, SRF, MAML2, PCSK7, FHIP2B, RAPGEF3, SUSD6,
CIITA, HSPB8, BCAS1, NFASC, ISLR, PAPLN, STOM, SAMD4B, ROR2, PCDHGC3, DCN, ANXA11, STING1, TAPBP, CRISPLD2, STK24, SRC, FOXO1, ALDH2, FBXW4, WNK4, SORBS1, CREBBP, AKAP13, ITPKB,
EGR1, TACC2, CREB3L1, TPCN2, CDC50B, XYLT1, DGKA, PHLDB3, VSTM4, CBFA2T3, MGP, LHFPL6, IL16, EGLN2, LTBP4, N4BP2L1, SOCS3, KLC1, ITGA11, KIF13B, PARM1, KMT2B, RASD2, MYO9B, ZHX2,
SYT17, FLNA, GGT5, ENG, PBX2, MLLT6, IL10RA, MASP1, DNAAF9, PHF11, RBFOX2, NYNRIN, LARGE1, EHBP1L1, CTIF, AMPD3, CSAD, DOCK6, RBMS2, TCF25, LZTS2, TMUB2, GSTM2, MCC, COL14A1
